DIPYRIDYL
Homo sapiens, DGIdb

Targets (4):
- BAZ2B (bromodomain adjacent to zinc finger domain 2B): DTC
- CBFB (core-binding factor subunit beta): DTC
- EHMT2 (euchromatic histone lysine methyltransferase 2): DTC
- RUNX1 (RUNX family transcription factor 1): DTC
